Organism: Oryza sativa
Source: Plant Cell Marker DataBase
Tissue: flower

Markers, experimental evidence (10):
- LOC_Os01g10504: PMID 16326928, 9869408
- LOC_Os01g68870: PMID 12897248
- LOC_Os02g45770: PMID 21784949
- LOC_Os02g56610: PMID 22203474
- LOC_Os05g11414: PMID 16326928, 21784949
- LOC_Os07g06620: PMID 15604733
- LOC_Os07g40290: PMID 22016342
- LOC_Os08g41940: PMID 21327937
- LOC_Os08g41950: PMID 21327937, 9339904
- LOC_Os09g32948: PMID 9339904

Cell type: flower, flower
Plant Ontology: PO:0009046
